Organism: Rattus norvegicus
Source: Rat Genome Database, Mammalian Phenotype annotations

Genes whose perturbation gives this phenotype (1):
- Nr4a1 (nuclear receptor subfamily 4, group A, member 1): PMID:29530712

Phenotype: abnormal substantia nigra pars compacta morphology
any structural anomaly of the posterior (dorsal) part of grey matter of the substantia nigra which contains large, polygonal, and densely packed dopamine-producing cells; pars compacta neurons are pigmented in many species
Identifier: MP:0013219
Synonyms: abnormal compact part of substantia nigra; abnormal pars compacta substantiae nigrae morphology; abnormal SNPC morphology
Parent terms: is a abnormal substantia nigra morphology
